Embryonal nuclear cataract (disorder)
Homo sapiens, DisGeNET, all sources

UMLS: C0158551
Class: Congenital Abnormality

Score 0.3 or more (2):
- CRYBB1 (crystallin beta B1)
- CRYBB3 (crystallin beta B3)

Score 0.1 to 0.3 (10):
- CRYGC (crystallin gamma C)
- GJA8 (gap junction protein alpha 8)
- FTL (ferritin light chain)
- MIP (major intrinsic protein of lens fiber)
- WFS1 (wolframin ER transmembrane glycoprotein)
- BFSP1 (beaded filament structural protein 1)
- CFAP410 (cilia and flagella associated protein 410)
- HSF4 (heat shock transcription factor 4)
- NHS (NHS actin remodeling regulator)
- CHMP4B (charged multivesicular body protein 4B)

Score below 0.1, mostly text-mined (4):
- CRYBA1 (crystallin beta A1)
- CRYGD (crystallin gamma D)
- GJA3 (gap junction protein alpha 3)
- CRYAA (crystallin alpha A)
